myosin phosphatase regulator activity
Dictyostelium discoideum, Gene Ontology annotations

Binds to and modulates of the activity of myosin phosphatase.

Identifier: GO:0017020
Parent terms: is a protein phosphatase regulator activity
Aspect: molecular function
Evidence codes: IDA direct assay

Genes annotated directly (2):
- hd (Huntingtin family protein): enables, IDA PMID:21552328
- phr2AB (protein phosphatase 2A B55 regulatory subunit): enables, IDA PMID:10491107
